Dct, Kidney
Homo sapiens, singleCellBase

Papers: Single cell transcriptomics identifies focal segmental glomerulosclerosis remission endothelial biomarker
Tissue: Kidney

Markers, PMID 32107344 (2):
CALB1, UMOD
